GO term: protein localization to plasma membrane
Species: Candidozyma auris
Database: Gene Ontology annotations
Description: A process in which a protein is transported to, or maintained in, a specific location in the plasma membrane.
Identifier: GO:0072659
Parent terms: is a protein localization to membrane; is a protein localization to cell periphery
Child terms with annotated genes: Golgi to plasma membrane protein transport (2); endosome to plasma membrane protein transport (5)
Aspect: biological process
Evidence codes: IEA electronic annotation

Genes annotated directly (1):
- RAS1 (Ras family GTPase RAS1): acts upstream of or within, IEA

Further genes annotated to more specific terms (7):
B9J08_003310 B9J08_000616 B9J08_000666 B9J08_002371 B9J08_003093 B9J08_005282 B9J08_003649
